Organism: Homo sapiens
Source: Enrichr library Rare Diseases AutoRIF Gene Lists
Set type: genes associated with a disease
Resource: https://amp.pharm.mssm.edu/geneshot/

Genes (103):
- ACACB (acetyl-CoA carboxylase beta)
- ACADVL (acyl-CoA dehydrogenase very long chain)
- ACSL4 (acyl-CoA synthetase long chain family member 4)
- APOB (apolipoprotein B)
- APOE (apolipoprotein E)
- ATF4 (activating transcription factor 4)
- BMAL1 (basic helix-loop-helix ARNT like 1)
- BNIP3 (BCL2 interacting protein 3)
- C2 (complement C2)
- C5 (complement C5)
- C6 (complement C6)
- C7 (complement C7)
- CA5A (carbonic anhydrase 5A)
- CCR2 (C-C motif chemokine receptor 2)
- CCR5 (C-C motif chemokine receptor 5)
- CD36 (CD36 molecule (CD36 blood group))
- CD4 (CD4 molecule)
- CD68 (CD68 molecule)
- CHKA (choline kinase alpha)
- CPT1A (carnitine palmitoyltransferase 1A)
- CREB1 (cAMP responsive element binding protein 1)
- DAP (death associated protein)
- DR1 (down-regulator of transcription 1)
- EDA (ectodysplasin A)
- EGF (epidermal growth factor)
- EIF2AK4 (eukaryotic translation initiation factor 2 alpha kinase 4)
- FAS (Fas cell surface death receptor)
- FASN (fatty acid synthase)
- FGF21 (fibroblast growth factor 21)
- FRY (FRY microtubule binding protein)
- G6PC1 (glucose-6-phosphatase catalytic subunit 1)
- G6PD (glucose-6-phosphate dehydrogenase)
- GAPDH (glyceraldehyde-3-phosphate dehydrogenase)
- GK (glycerol kinase)
- GLP1R (glucagon like peptide 1 receptor)
- GLS (glutaminase)
- GPAM (glycerol-3-phosphate acyltransferase, mitochondrial)
- GPT (glutamic--pyruvic transaminase)
- GYS2 (glycogen synthase 2)
- HADHA (hydroxyacyl-CoA dehydrogenase trifunctional multienzyme complex subunit alpha)
- HADHB (hydroxyacyl-CoA dehydrogenase trifunctional multienzyme complex subunit beta)
- HLCS (holocarboxylase synthetase)
- HMGCR (3-hydroxy-3-methylglutaryl-CoA reductase)
- HP (haptoglobin)
- HPRT1 (hypoxanthine phosphoribosyltransferase 1)
- IDE (insulin degrading enzyme)
- IDH1 (isocitrate dehydrogenase (NADP(+)) 1)
- IL6 (interleukin 6)
- INS (insulin)
- IRS1 (insulin receptor substrate 1)
- ITGAX (integrin subunit alpha X)
- KLRG1 (killer cell lectin like receptor G1)
- KRAS (KRas proto-oncogene, GTPase)
- LDLR (low density lipoprotein receptor)
- LPL (lipoprotein lipase)
- MAF (MAF bZIP transcription factor)
- MAFA (MAF bZIP transcription factor A)
- MAL (mal, T cell differentiation protein (MAL blood group))
- MCC (MCC regulator of Wnt signaling pathway)
- MIP (major intrinsic protein of lens fiber)
- MLXIPL (MLX interacting protein like)
- MTOR (mechanistic target of rapamycin kinase)
- MTTP (microsomal triglyceride transfer protein)
- NAMPT (nicotinamide phosphoribosyltransferase)
- NDP (norrin cystine knot growth factor NDP)
- NKX6-1 (NK6 homeobox 1)
- NR2C2 (nuclear receptor subfamily 2 group C member 2)
- OTC (ornithine transcarbamylase)
- OXCT1 (3-oxoacid CoA-transferase 1)
- PCCA (propionyl-CoA carboxylase subunit alpha)
- PCCB (propionyl-CoA carboxylase subunit beta)
- PCK2 (phosphoenolpyruvate carboxykinase 2, mitochondrial)
- PCSK1 (proprotein convertase subtilisin/kexin type 1)
- PDC (phosducin)
- PDK4 (pyruvate dehydrogenase kinase 4)
- PDX1 (pancreatic and duodenal homeobox 1)
- PGC (progastricsin)
- PKLR (pyruvate kinase L/R)
- PNPLA2 (patatin like domain 2, triacylglycerol lipase)
- PNPLA3 (patatin like domain 3, 1-acylglycerol-3-phosphate O-acyltransferase)
- POMC (proopiomelanocortin)
- PPARGC1A (PPARG coactivator 1 alpha)
- PRKN (parkin RBR E3 ubiquitin protein ligase)
- RELA (RELA proto-oncogene, NF-kB subunit)
- RPE (ribulose-5-phosphate-3-epimerase)
- RRAGD (Ras related GTP binding D)
- SACS (sacsin molecular chaperone)
- SCLY (selenocysteine lyase)
- SELENOP (selenoprotein P)
- SLC19A3 (solute carrier family 19 member 3)
- SLC25A1 (solute carrier family 25 member 1)
- SLC2A5 (solute carrier family 2 member 5)
- SLC5A6 (solute carrier family 5 member 6)
- SPG7 (SPG7 matrix AAA peptidase subunit, paraplegin)
- SREBF1 (sterol regulatory element binding transcription factor 1)
- STAT3 (signal transducer and activator of transcription 3)
- STK11 (serine/threonine kinase 11)
- TG (thyroglobulin)
- TLR4 (toll like receptor 4)
- TNF (tumor necrosis factor)
- TP53 (tumor protein p53)
- TSHR (thyroid stimulating hormone receptor)
- UCP2 (uncoupling protein 2)

Set: Pyruvate carboxylase deficiency
